Organism: Homo sapiens
Source: miEAA, NPInter mature

microRNAs (9):
hsa-miR-1183 hsa-miR-203a-3p hsa-miR-2114-3p hsa-miR-324-3p hsa-miR-4271 hsa-miR-4327 hsa-miR-503-3p hsa-miR-625-3p hsa-miR-637

microRNA set: HEXIM1
